Organism: Sus scrofa
Source: TISSUES (Jensen lab), knowledge channel; confidence from 1 to 5
Aspect: BrendaTissueOBO

Genes annotated directly: confidence 4, UniProtKB-RC (47):
ABAT ACYP1 AKR1A1 AKR1B1 APOA1 APP CALCB-2 CCL2 CEND1 CFL1 CHAT CMPK1 DSTN EDNRB ENSA FAAH FUT8 GAD1 GAD2 GLTP GUK1 HSP90AA1 HSP90B1 HTR4 MBP
MCHR1 MGAT2 MT3 NGB NPPC NTRK3 OPALIN P3H1 PALM PALMD PCDH11X POU2F1 PREP PSEN2 PSMC5 PTN RPS12 TNC TRAPPC2B TSC22D3 TTL TUBB2B

Further genes annotated to more specific terms (36):
HCRTR1, SCG5, MTNR1A, PAEP, ADCYAP1, FOS, OPRD1, FSHB, SST, AR, GALP, PDYN, OPRL1, OPRM1, NPY, POU1F1, UBA6, HCRT, NPY1R, HCRTR2, GHRHR, PROP1, CARTPT, LEPR, GH1,
DLST, POU3F3, PDXK, PCSK2, GHRH, LHX3, CRSP3, HTR1B, CRSP-2, HTR1D, GNRH1

Term: brain
1: The portion of the vertebrate central nervous system that constitutes the organ of thought and neural coordination, includes all the higher nervous centers receiving stimuli from the sense organs and interpreting and correlating them to formulate the motor impulses, is made up of neurons and supporting and nutritive structures, is enclosed within the skull, and is continuous with the spinal cord through the foramen magnum. Also named encephalon. 2: A nervous center in invertebrates comparable in position and function to the vertebrate brain.
Identifier: BTO:0000142
Parent terms: part of central nervous system; part of head
Child terms with annotated genes: brain stem (13); forebrain (25); limbic system (18)
